Organism: Homo sapiens
Source: Enrichr library Orphanet Augmented 2021
Set type: genes associated with a disease
Resource: http://www.orphadata.org/

Genes (102):
ADAM23, ADGRL2, AKAP12, ANK2, ARMCX2, ASTN1, BRINP1, CACHD1, CACNA2D1, CACNG7, CDH11, CDH2, CDO1, CLIP3, CNN3, COL11A1, COL4A1, COL6A1, CORO2B, CRMP1, CSDC2, CSRNP3, DAB1, DACT1, DCHS1,
DKK3, DOK5, DPYSL3, DZIP1, EDIL3, FAM171A1, FAT3, FBXL7, FGFR1, FNDC4, FSTL1, GAP43, GJA1, GLI2, GPC6, GPRC5B, ID4, IGDCC4, JAM3, KCNT2, LDB2, LRCH2, LRFN5, MAGED4, MAGED4B,
MAGEL2, MOXD1, NACAD, NAP1L3, NEFM, NES, NID1, NLGN1, NTM, NUDT10, OPCML, PABPC5, PCDH18, PDGFRA, PDZRN3, PLP1, PLPPR4, PRSS35, PTN, PTPRD, PURG, RUNX1T1, SALL1, SALL2, SALL3,
SEMA5B, SFRP1, SLC22A17, SLC35F1, SLIT2, SMARCA1, SMO, SPARC, STMN2, SV2A, SYNDIG1, TAFA5, TCEAL7, THY1, TM6SF2, TMEM200C, TMEM35A, TMEM47, TRO, TRPC4, TSPAN11, TUB, TUBB2B, UCHL1, VAT1L,
ZNF423, ZNF521

Set: Townes-Brocks syndrome ORPHA:857
